# PMC7068927-12885 2020 6709 MOESM1 ESM.docx-1-MBD1 MBD1

Organism: Homo sapiens
Source: Enrichr library Rummagene transcription factors
Set type: gene sets mined from supplementary tables of open-access papers
Resource: https://rummagene.com/

Genes (38):
- AFDN (afadin, adherens junction formation factor)
- KMT2A (lysine methyltransferase 2A)
- KMT2C (lysine methyltransferase 2C)
- MCL1 (MCL1 apoptosis regulator, BCL2 family member)
- MDC1 (mediator of DNA damage checkpoint 1)
- MDM2 (MDM2 proto-oncogene)
- MDM4 (MDM4 regulator of p53)
- MECOM (MDS1 and EVI1 complex locus)
- MED12 (mediator complex subunit 12)
- MED13 (mediator complex subunit 13)
- MED17 (mediator complex subunit 17)
- MEF2A (myocyte enhancer factor 2A)
- MEF2D (myocyte enhancer factor 2D)
- MEN1 (menin 1)
- MET (MET proto-oncogene, receptor tyrosine kinase)
- METTL14 (methyltransferase 14, N6-adenosine-methyltransferase non-catalytic subunit)
- MIPOL1 (mirror-image polydactyly 1)
- MITF (melanocyte inducing transcription factor)
- MLF1 (myeloid leukemia factor 1)
- MLH1 (mutL homolog 1)
- MLH3 (mutL homolog 3)
- MLLT1 (MLLT1 super elongation complex subunit)
- MLLT10 (MLLT10 histone lysine methyltransferase DOT1L cofactor)
- MLLT11 (MLLT11 transcription factor 7 cofactor)
- MLLT3 (MLLT3 super elongation complex subunit)
- MLLT6 (MLLT6, PHD finger containing)
- MMP1 (matrix metallopeptidase 1)
- MMP2 (matrix metallopeptidase 2)
- MMP9 (matrix metallopeptidase 9)
- MN1 (MN1 proto-oncogene, transcriptional regulator)
- MNX1 (motor neuron and pancreas homeobox 1)
- MOB2 (MOB kinase activator 2)
- MPL (MPL proto-oncogene, thrombopoietin receptor)
- MRE11 (MRE11 double strand break repair nuclease)
- MRPS10 (mitochondrial ribosomal protein S10)
- MRTFA (myocardin related transcription factor A)
- MSH2 (mutS homolog 2)
- MSH6 (mutS homolog 6)

Study: PMC7068927
